Organism: Homo sapiens
Source: Enrichr library Jensen DISEASES
Set type: genes associated with a disease
Resource: http://diseases.jensenlab.org/

Genes (36):
CDY1, CDY1B, DAZ1, DAZ3, DAZ4, DCAF12L1, DDX3Y, DNAAF3, DRC4, EIF1AY, EIF4G3, FOXJ3, GGPS1, HSFY1, HSFY2, KATNB1, LRWD1, LSM12, M1AP, PABPC1L, PROX2, RBMX2, RBMY1A1, RBMY1D, RNFT1,
RPS4Y2, SLC10A6, SPATA22, SPATA32, SPATA9, TDRD3, TEX55, TM9SF2, TMEM95, USP9Y, ZNF93

Gene set: Sertoli cell-only syndrome
